GO term: dopamine metabolic process
Species: Danio rerio
Database: Gene Ontology annotations
Description: The chemical reactions and pathways involving dopamine, a catecholamine neurotransmitter and a metabolic precursor of noradrenaline and adrenaline.
Identifier: GO:0042417
Synonyms: dopamine metabolism
Parent terms: is a catecholamine metabolic process
Child terms with annotated genes: dopamine biosynthetic process (2)
Aspect: biological process
Evidence codes: IBA biological aspect of ancestor

Genes annotated directly (3):
- comtb (catechol-O-methyltransferase b): involved in, IBA
- tomt (transmembrane O-methyltransferase): involved in, IBA
- comta (catechol-O-methyltransferase a): involved in, IBA

Further genes annotated to more specific terms (2):
tyr th2
